LINC02084
Homo sapiens, Enrichr library lncHUB lncRNA Co-Expression

Set type: genes whose expression correlates most with the named gene across public RNA-seq samples
Resource: https://amp.pharm.mssm.edu/lnchub/

Genes (100):
ABI3, AIF1, APOBEC3D, APOBEC3G, APOBEC3H, APOL3, ARHGAP25, C1QA, C1QB, C1QC, CALHM6, CARD16, CCL5, CCR5, CD2, CD27, CD48, CD6, CD72, CLEC10A, CRTAM, CTLA4, CXCL9, CXCR3, CXCR6,
DOK2, EOMES, FASLG, FCGR1BP, FERMT3, FLT3LG, GIMAP1, GIMAP1-GIMAP5, GIMAP4, GIMAP5, GNGT2, GPSM3, GZMA, GZMH, GZMK, GZMM, HCST, HLA-DMA, HLA-DPB1, HLA-F, ICOS, IFI30, IFNG, IGFLR1, IL10RA,
IL12RB1, IL21R, KLRC4-KLRK1, KLRK1, LAG3, LILRB4, LIMD2, LST1, LY9, MAP4K1, NCF1, NCR1, NFKBIE, NKG7, NR1H3, PDCD1, PIK3R5, PLA2G2D, PLEKHO1, PLEKHO2, PPM1M, PRF1, PSMB10, PSMB9, PSTPIP1,
PTPRCAP, PYHIN1, RASAL3, RHOG, SAMD3, SH2D2A, SIRPG, SLAMF6, SLAMF7, SLAMF8, SLC2A3, SNX20, TBX21, TIGIT, TIPE2, TNFRSF1B, TNFRSF9, TYROBP, UBASH3A, VAMP5, WAS, XCL2, XCR1, ZNF80, ZNF831
